Organism: Danio rerio
Source: Gene Ontology annotations
Aspect: biological process
Evidence codes: IBA biological aspect of ancestor; IEA electronic annotation

Genes annotated directly (4):
- gck (glucokinase (hexokinase 4)): involved in, IBA
- gpia (glucose-6-phosphate isomerase a): involved in, IEA
- gpib (glucose-6-phosphate isomerase b): involved in, IEA
- hkdc1 (hexokinase domain containing 1): involved in, IBA

Further genes annotated to more specific terms (6):
- tkta (transketolase a)
- g6pd (glucose-6-phosphate dehydrogenase)
- pgls (6-phosphogluconolactonase)
- h6pd (hexose-6-phosphate dehydrogenase/glucose 1-dehydrogenase)
- pgd (phosphogluconate dehydrogenase)
- shpk (sedoheptulokinase)

GO term: glucose 6-phosphate metabolic process
The chemical reactions and pathways involving glucose 6-phosphate, a monophosphorylated derivative of glucose with the phosphate group attached to C-6.
Identifier: GO:0051156
Synonyms: glucose 6-phosphate metabolism
Parent terms: is a organophosphate metabolic process; is a carbohydrate derivative metabolic process
Child terms with annotated genes: pentose-phosphate shunt (6)
